# Central Precocious Puberty

Organism: Homo sapiens
Source: Harmonizome dataset DisGeNET Gene-Disease Associations
Set type: disease
Association: gene-disease associations curated from genetic association studies
Measurement: genetic association by data aggregation from genome-wide association and other genetic association studies

Central precocious puberty (CPP), also referred to as gonadotropin dependent precocious puberty, is an endocrine-related developmental disease characterized by the onset of pubertal changes, with development of secondary sexual characteristics and accelerated growth and bone maturation, before the normal age of puberty (8 years in girls and 9 years in boys). (Orphanet Rare Disease Ontology, Orphanet_759)

Genes (32):
- POU1F1 (POU class 1 homeobox 1)
- IGF2 (insulin like growth factor 2)
- PTGS2 (prostaglandin-endoperoxide synthase 2)
- NR0B1 (nuclear receptor subfamily 0 group B member 1)
- LEPR (leptin receptor)
- LEP (leptin)
- PROKR2 (prokineticin receptor 2)
- CYP21A2 (cytochrome P450 family 21 subfamily A member 2)
- ADIPOQ (adiponectin, C1Q and collagen domain containing)
- FSHR (follicle stimulating hormone receptor)
- IGF1 (insulin like growth factor 1)
- RETN (resistin)
- DLK1 (delta like non-canonical Notch ligand 1)
- KISS1 (KiSS-1 metastasis suppressor)
- IGFBP3 (insulin like growth factor binding protein 3)
- CREBRF (CREB3 regulatory factor)
- GH1 (growth hormone 1)
- GNAS (GNAS complex locus)
- ZBTB7A (zinc finger and BTB domain containing 7A)
- LHCGR (luteinizing hormone/choriogonadotropin receptor)
- CYP19A1 (cytochrome P450 family 19 subfamily A member 1)
- KISS1R (KISS1 receptor)
- GABRA1 (gamma-aminobutyric acid type A receptor subunit alpha1)
- GNRH1 (gonadotropin releasing hormone 1)
- AMH (anti-Mullerian hormone)
- ESR1 (estrogen receptor 1)
- MKRN3 (makorin ring finger protein 3)
- LHB (luteinizing hormone subunit beta)
- NOTCH1 (notch receptor 1)
- NPY (neuropeptide Y)
- FSHB (follicle stimulating hormone subunit beta)
- BGLAP (bone gamma-carboxyglutamate protein)

Link: https://www.disgenet.org/browser/0/1/0/C0342543
